Gene list: abnormal heart right ventricle size
Species: Mus musculus (genes given as human orthologs)
Database: Harmonizome dataset MPO Gene-Phenotype Associations
Description: anomaly of the average size of the right ventricle compared to the average for a particular population (Mammalian Phenotype Ontology, MP_0010577)
Link: http://www.informatics.jax.org/searches/Phat.cgi?id=MP:0010577
Set type: phenotype
Association: gene-phenotype associations from phenotyping studies of knockout mice
Measurement: association by various assays depending on phenotype

Genes (90):
AP2B1, HRAS, CACNA1C, PIKFYVE, CRK, SLCO2A1, PDGFRB, NOS3, SEMA3A, NTF3, GAA, SOS1, COL1A1, HBEGF, LMNA, CHRD, KLF3, EPO, SIRT1, HEY2, VEGFB, PDLIM3, HAND2, PHC1, FKBP1A,
MAPK7, ADAMTS6, PDGFB, SOD2, NTRK3, FBLN5, ADRA2B, LRP2, BMP4, CAV1, DES, HOXA1, CFC1, PNPLA2, FGF9, MOSPD3, FBN1, ADAM19, ADORA2A, NGF, OPA3, ZMPSTE24, ACKR3, LOX, NPR1,
PLCE1, NEK8, PDGFA, ROBO1, CNTRL, ABCA1, IFT172, PKD1, SLIT3, FLNA, FGFR1, MYLK3, PAX3, EDN1, RXRA, HHEX, IGF2R, MEF2A, TGFB2, HAS2, DNAH5, NDUFS6, SLC6A4, BAZ1B, FOXJ1,
HMOX1, MYOZ2, HIF3A, ATP2A2, VIP, GUCY1A1, DNAH11, TMEM67, NPPA, LDB3, PITX2, GAB1, PPP1R13L, SSR1, NDST1
